microRNA set: endoplasmic reticulum-Golgi intermediate compartment
Species: Mus musculus
Database: miEAA, miRPathDB GO Cellular component mature

microRNAs (2):
- mmu-miR-3102-3p
- mmu-miR-878-3p
